maintenance of transcriptional fidelity during transcription elongation by RNA polymerase II
Drosophila melanogaster, Gene Ontology annotations

Suppression of the occurrence of transcriptional errors, such as substitutions and/or insertions of nucleotides that do not correctly match the template base, during the process of transcription elongation from an RNA polymerase II promoter.

Identifier: GO:0001193
Synonyms: maintenance of transcriptional fidelity during DNA-dependent transcription elongation from RNA polymerase II promoter; maintenance of transcriptional fidelity during DNA-templated transcription elongation from RNA polymerase II promoter
Parent terms: is a maintenance of transcriptional fidelity during transcription elongation; part of transcription elongation by RNA polymerase II
Aspect: biological process
Evidence codes: IBA biological aspect of ancestor

Genes annotated directly (1):
- Polr2I (RNA polymerase II subunit I): involved in, IBA
